# PIP5K1C

Organism: Homo sapiens
Source: miEAA, NPInter mature

microRNAs (17):
hsa-miR-101-3p hsa-miR-1324 hsa-miR-144-3p hsa-miR-193b-3p hsa-miR-25-3p hsa-miR-3191-3p hsa-miR-32-3p hsa-miR-363-3p hsa-miR-367-3p hsa-miR-455-3p hsa-miR-496 hsa-miR-582-3p hsa-miR-614 hsa-miR-718 hsa-miR-92a-1-5p hsa-miR-92b-3p hsa-miR-96-3p
